PMC9209555-12288 2021 1474 MOESM1 ESM.docx-0-PIK3CD PIK3CD
Homo sapiens, Enrichr library Rummagene kinases

Study: PMC9209555
Set type: gene sets mined from supplementary tables of open-access papers
Resource: https://rummagene.com/

Genes (48):
- PIK3CG (phosphatidylinositol-4,5-bisphosphate 3-kinase catalytic subunit gamma)
- PIK3R1 (phosphoinositide-3-kinase regulatory subunit 1)
- PIK3R2 (phosphoinositide-3-kinase regulatory subunit 2)
- PIK3R3 (phosphoinositide-3-kinase regulatory subunit 3)
- PIK3R5 (phosphoinositide-3-kinase regulatory subunit 5)
- PIM1 (Pim-1 proto-oncogene, serine/threonine kinase)
- PIWIL2 (piwi like RNA-mediated gene silencing 2)
- PKD1 (polycystin 1, transient receptor potential channel interacting)
- PKD2 (polycystin 2, transient receptor potential cation channel)
- PKM (pyruvate kinase M1/2)
- PKN1 (protein kinase N1)
- PLCG1 (phospholipase C gamma 1)
- PLCG2 (phospholipase C gamma 2)
- PLCXD1 (phosphatidylinositol specific phospholipase C X domain containing 1)
- PLCXD2 (phosphatidylinositol specific phospholipase C X domain containing 2)
- PLCXD3 (phosphatidylinositol specific phospholipase C X domain containing 3)
- PODN (podocan)
- PODNL1 (podocan like 1)
- PPP2CA (protein phosphatase 2 catalytic subunit alpha)
- PPP2R1A (protein phosphatase 2 scaffold subunit Aalpha)
- PRKAA1 (protein kinase AMP-activated catalytic subunit alpha 1)
- PRKAA2 (protein kinase AMP-activated catalytic subunit alpha 2)
- PRKCA (protein kinase C alpha)
- PRKCB (protein kinase C beta)
- PRKCD (protein kinase C delta)
- PRKCG (protein kinase C gamma)
- PRKCQ (protein kinase C theta)
- PRL (prolactin)
- PRLR (prolactin receptor)
- PSMD9 (proteasome 26S subunit, non-ATPase 9)
- PTEN (phosphatase and tensin homolog)
- PTK2 (protein tyrosine kinase 2)
- PTK2B (protein tyrosine kinase 2 beta)
- PTK6 (protein tyrosine kinase 6)
- PTPN1 (protein tyrosine phosphatase non-receptor type 1)
- PTPN11 (protein tyrosine phosphatase non-receptor type 11)
- PTPN2 (protein tyrosine phosphatase non-receptor type 2)
- PTPN6 (protein tyrosine phosphatase non-receptor type 6)
- RAC1 (Rac family small GTPase 1)
- RAF1 (Raf-1 proto-oncogene, serine/threonine kinase)
- RBL2 (RB transcriptional corepressor like 2)
- RBM43 (RNA binding motif protein 43)
- RBX1 (ring-box 1)
- RELA (RELA proto-oncogene, NF-kB subunit)
- RELN (reelin)
- RHEB (Ras homolog, mTORC1 binding)
- RNF41 (ring finger protein 41)
- RORC (RAR related orphan receptor C)
